microRNA set: GO0008131 primary amine oxidase activity
Species: Homo sapiens
Database: miEAA, miRWalk GO mature

microRNAs (2):
- hsa-miR-22-3p
- hsa-let-7a-5p
